Dopa-Responsive Dystonia
Homo sapiens, Enrichr library DisGeNET

Set type: genes associated with a disease
Resource: https://www.disgenet.org

Genes (16):
TH, PAH, PRKN, GCH1, ATM, CTSC, DDC, SLC18A2, CIT, NIF3L1, DRD2, SLC6A3, HPD, MTG1, SPR, GNAL
